DMWD
Homo sapiens, miEAA, NPInter mature

microRNAs (28):
- hsa-miR-10b-3p
- hsa-miR-1207-3p
- hsa-miR-1255a
- hsa-miR-1255b-5p
- hsa-miR-140-3p
- hsa-miR-141-3p
- hsa-miR-183-3p
- hsa-miR-1908-5p
- hsa-miR-1909-3p
- hsa-miR-1911-3p
- hsa-miR-1912-3p
- hsa-miR-200a-3p
- hsa-miR-202-3p
- hsa-miR-3125
- hsa-miR-3179
- hsa-miR-3180-3p
- hsa-miR-3184-5p
- hsa-miR-423-3p
- hsa-miR-4251
- hsa-miR-4283
- hsa-miR-432-3p
- hsa-miR-568
- hsa-miR-570-3p
- hsa-miR-616-3p
- hsa-miR-624-3p
- hsa-miR-663a
- hsa-miR-665
- hsa-miR-93-3p
